Disease: amelogenesis imperfecta type 3C
Species: Mus musculus
Database: Alliance of Genome Resources disease annotations
Description: An amelogenesis imperfecta type 3 that is characterized by hypocalcified enamel in both the primary and secondary dentition and that has material basis in homozygous mutation in the RELT gene on chromosome 11q13.
Identifier: DOID:0111722
Synonyms: AI3C; amelogenesis imperfecta, hypocalcification type, autosomal recessive; amelogenesis imperfecta type IIIC; RELT-RELATED CONDITION
Parent terms: is a autosomal recessive disease; is a amelogenesis imperfecta type 3
Evidence codes: IEA electronic annotation; TAS traceable author statement

Associated genes (1):
- Relt (RELT tumor necrosis factor receptor): implicated, TAS (Relt<em1Jpsi>) PMID:30506946 | implicated via orthology, IEA based on RELT (Hsa)
